# regulation of macrophage chemotaxis

Organism: Homo sapiens
Source: Harmonizome dataset GO Biological Process Annotations 2023
Set type: biological process
Association: gene-biological process associations from curated gene annotations
Measurement: association by literature curation

Any process that modulates the rate, frequency or extent of macrophage chemotaxis. Macrophage chemotaxis is the movement of a macrophage in response to an external stimulus. (Gene Ontology, GO_0010758)

Genes (21):
IL34 CSF1 PTK2B THBS1 AMH AKIRIN1 MAPK1 UXT MSTN CXCL17 RARRES2 MAPK3 CCL5 MTUS1 DDT CMKLR1 PTK2 SLAMF8 MDK CSF1R C5

Link: http://amigo.geneontology.org/amigo/term/GO_0010758
